# Toll Like Receptor 2 (TLR2) Cascade

Organism: Homo sapiens
Source: miEAA, miRPathDB Reactome mature

microRNAs (39):
- hsa-miR-101-5p
- hsa-miR-106a-5p
- hsa-miR-1178-3p
- hsa-miR-125a-5p
- hsa-miR-143-3p
- hsa-miR-145-5p
- hsa-miR-146a-5p
- hsa-miR-146b-5p
- hsa-miR-15a-5p
- hsa-miR-185-5p
- hsa-miR-195-5p
- hsa-miR-2054
- hsa-miR-21-5p
- hsa-miR-2114-5p
- hsa-miR-214-3p
- hsa-miR-302b-5p
- hsa-miR-302d-5p
- hsa-miR-3134
- hsa-miR-3152-3p
- hsa-miR-34a-5p
- hsa-miR-34b-3p
- hsa-miR-423-3p
- hsa-miR-4509
- hsa-miR-451a
- hsa-miR-4744
- hsa-miR-493-3p
- hsa-miR-5696
- hsa-miR-579-3p
- hsa-miR-584-5p
- hsa-miR-624-5p
- hsa-miR-6510-5p
- hsa-miR-664b-3p
- hsa-miR-668-3p
- hsa-miR-6716-5p
- hsa-miR-6760-5p
- hsa-miR-6853-5p
- hsa-miR-6872-3p
- hsa-miR-892b
- hsa-miR-9-3p
